microRNA set: cyclin-dependent protein kinase holoenzyme complex (GO:0000307)
Species: Rattus norvegicus
Database: miEAA, GO Annotations indirect mature

microRNAs (8):
rno-miR-26b-5p rno-miR-16-5p rno-miR-129-5p rno-miR-98-5p rno-miR-338-3p rno-miR-34a-5p rno-miR-322-5p rno-miR-29a-3p
